Curated Gene Ontology annotations of one organism
Evidence codes: EXP inferred from experiment; ISS sequence or structural similarity

extracellular region (cellular component, GO:0005576)
- P34075 (Short neurotoxin 1): located in, EXP PMID:1814007
- P34074 (Long neurotoxin 1): located in, EXP PMID:1814007

mitochondrial inner membrane (cellular component, GO:0005743)
- MT-CYB (Cytochrome b): located in, ISS

Organism: Naja annulata annulata
